Gene list: PMC4259415-oncotarget-05-10198-s002.xlsx-Sheet1-ATM Pathway ATM
Species: Homo sapiens
Database: Enrichr library Rummagene kinases
Study: PMC4259415
Set type: gene sets mined from supplementary tables of open-access papers
Resource: https://rummagene.com/

Genes (47):
SMC2, TP73, SMC1A, MDC1, ABL1, CCNB2, CREB3L4, GADD45G, CDC25C, BRCA1, ATM, FANCD2, ATF2, MRE11, TP53, RAD50, CREB1, MAPK13, CDC25A, H2AX, CHEK2, CREB3, CHEK1, CDK2, NBN,
MAPK8, TP53BP1, SMC3, MDM2, ATF4, MDM4, RAD51, CCNB3, NFKBIA, CDK1, AP3B2, TLK1, BID, GADD45A, MAPK14, MAPK11, GADD45B, MAPK12, RAD9A, CDKN1A, JUN, CCNB1
